GO term: 2,4-dienoyl-CoA reductase (NADPH) activity
Species: Escherichia coli K-12
Database: Gene Ontology annotations
Description: Catalysis of the reactions: a 4,5-saturated-(2E)-enoyl-CoA + NADP+ = a (2E,4E)-dienoyl-CoA + H+ + NADPH, and a (2E,4Z)-dienoyl-CoA + H+ + NADPH = a 4,5-saturated-(2E)-enoyl-CoA + NADP+.
Identifier: GO:0008670
Parent terms: is a oxidoreductase activity, acting on the CH-CH group of donors, NAD or NADP as acceptor
Aspect: molecular function
Evidence codes: EXP inferred from experiment; IBA biological aspect of ancestor; IDA direct assay; IEA electronic annotation; IMP mutant phenotype

Genes annotated directly (1):
- fadH (2,4-dienoyl-CoA reductase): enables, EXP PMID:18171025; IMP PMID:2506179; IDA PMID:6363415; EXP PMID:9346310; 2 more
